Organism: Homo sapiens
Source: miEAA, GO Annotations indirect mature

microRNAs (233):
hsa-let-7a-3p, hsa-let-7b-3p, hsa-let-7f-1-3p, hsa-miR-101-3p, hsa-miR-106a-5p, hsa-miR-106b-5p, hsa-miR-124-3p, hsa-miR-1252-5p, hsa-miR-125b-1-3p, hsa-miR-126-5p, hsa-miR-1262, hsa-miR-1276, hsa-miR-1279, hsa-miR-129-5p, hsa-miR-1293, hsa-miR-1295b-3p, hsa-miR-1295b-5p, hsa-miR-130a-3p, hsa-miR-130b-3p, hsa-miR-133a-3p, hsa-miR-142-3p, hsa-miR-143-3p, hsa-miR-1468-3p, hsa-miR-154-3p, hsa-miR-17-5p,
hsa-miR-181c-5p, hsa-miR-186-3p, hsa-miR-190a-5p, hsa-miR-190b-5p, hsa-miR-1912-3p, hsa-miR-192-5p, hsa-miR-197-3p, hsa-miR-1976, hsa-miR-19a-3p, hsa-miR-19b-3p, hsa-miR-203a-3p, hsa-miR-205-3p, hsa-miR-20a-5p, hsa-miR-20b-5p, hsa-miR-2114-3p, hsa-miR-221-5p, hsa-miR-2467-3p, hsa-miR-27a-3p, hsa-miR-27b-3p, hsa-miR-300, hsa-miR-301a-3p, hsa-miR-301b-3p, hsa-miR-302a-3p, hsa-miR-302b-3p, hsa-miR-302c-3p,
hsa-miR-302d-3p, hsa-miR-302e, hsa-miR-30a-5p, hsa-miR-30b-5p, hsa-miR-30c-5p, hsa-miR-30d-5p, hsa-miR-30e-5p, hsa-miR-3154, hsa-miR-3157-5p, hsa-miR-3179, hsa-miR-32-3p, hsa-miR-32-5p, hsa-miR-323a-5p, hsa-miR-329-3p, hsa-miR-335-5p, hsa-miR-33a-5p, hsa-miR-342-3p, hsa-miR-3609, hsa-miR-3613-3p, hsa-miR-362-3p, hsa-miR-3621, hsa-miR-363-5p, hsa-miR-365a-3p, hsa-miR-3666, hsa-miR-3668,
hsa-miR-3680-5p, hsa-miR-3689a-5p, hsa-miR-3689b-5p, hsa-miR-3689e, hsa-miR-3689f, hsa-miR-372-3p, hsa-miR-373-3p, hsa-miR-375-3p, hsa-miR-376a-3p, hsa-miR-376b-3p, hsa-miR-377-3p, hsa-miR-377-5p, hsa-miR-379-3p, hsa-miR-380-3p, hsa-miR-381-3p, hsa-miR-3924, hsa-miR-3973, hsa-miR-411-3p, hsa-miR-421, hsa-miR-4263, hsa-miR-4295, hsa-miR-4328, hsa-miR-4422, hsa-miR-4477a, hsa-miR-4483,
hsa-miR-4495, hsa-miR-4510, hsa-miR-454-3p, hsa-miR-4639-3p, hsa-miR-4666a-3p, hsa-miR-4671-3p, hsa-miR-4691-3p, hsa-miR-4701-3p, hsa-miR-4722-3p, hsa-miR-4731-5p, hsa-miR-4733-5p, hsa-miR-4755-3p, hsa-miR-4764-3p, hsa-miR-4770, hsa-miR-4775, hsa-miR-4795-3p, hsa-miR-4796-3p, hsa-miR-487a-3p, hsa-miR-495-3p, hsa-miR-5009-3p, hsa-miR-500b-3p, hsa-miR-505-3p, hsa-miR-5089-5p, hsa-miR-5094, hsa-miR-512-3p,
hsa-miR-5193, hsa-miR-5197-3p, hsa-miR-519a-3p, hsa-miR-519b-3p, hsa-miR-519c-3p, hsa-miR-519d-3p, hsa-miR-520a-3p, hsa-miR-520b-3p, hsa-miR-520c-3p, hsa-miR-520d-3p, hsa-miR-520d-5p, hsa-miR-520e-3p, hsa-miR-520g-3p, hsa-miR-520h, hsa-miR-524-5p, hsa-miR-526b-3p, hsa-miR-548a-5p, hsa-miR-548ab, hsa-miR-548ad-5p, hsa-miR-548ae-5p, hsa-miR-548ah-5p, hsa-miR-548aj-5p, hsa-miR-548ak, hsa-miR-548am-5p, hsa-miR-548ap-5p,
hsa-miR-548aq-5p, hsa-miR-548ar-5p, hsa-miR-548as-5p, hsa-miR-548au-5p, hsa-miR-548av-5p, hsa-miR-548aw, hsa-miR-548ay-5p, hsa-miR-548az-5p, hsa-miR-548b-5p, hsa-miR-548bb-5p, hsa-miR-548c-5p, hsa-miR-548d-5p, hsa-miR-548f-5p, hsa-miR-548g-5p, hsa-miR-548h-5p, hsa-miR-548i, hsa-miR-548j-5p, hsa-miR-548k, hsa-miR-548l, hsa-miR-548o-5p, hsa-miR-548t-5p, hsa-miR-548w, hsa-miR-548x-5p, hsa-miR-548y, hsa-miR-5589-5p,
hsa-miR-559, hsa-miR-5680, hsa-miR-5684, hsa-miR-5688, hsa-miR-576-3p, hsa-miR-576-5p, hsa-miR-603, hsa-miR-605-5p, hsa-miR-6073, hsa-miR-6077, hsa-miR-6086, hsa-miR-6088, hsa-miR-6127, hsa-miR-6129, hsa-miR-6130, hsa-miR-6133, hsa-miR-615-3p, hsa-miR-619-5p, hsa-miR-6506-5p, hsa-miR-6507-5p, hsa-miR-655-5p, hsa-miR-656-5p, hsa-miR-660-3p, hsa-miR-6727-3p, hsa-miR-6736-5p,
hsa-miR-6741-5p, hsa-miR-6745, hsa-miR-6747-3p, hsa-miR-6750-3p, hsa-miR-6756-5p, hsa-miR-6760-5p, hsa-miR-6766-5p, hsa-miR-6770-5p, hsa-miR-6791-3p, hsa-miR-6794-3p, hsa-miR-6802-3p, hsa-miR-6817-3p, hsa-miR-6829-3p, hsa-miR-6832-5p, hsa-miR-6835-3p, hsa-miR-6873-3p, hsa-miR-6873-5p, hsa-miR-6878-5p, hsa-miR-7-1-3p, hsa-miR-7-2-3p, hsa-miR-7110-3p, hsa-miR-744-5p, hsa-miR-7850-5p, hsa-miR-7852-3p, hsa-miR-8054,
hsa-miR-8073, hsa-miR-8485, hsa-miR-876-3p, hsa-miR-885-3p, hsa-miR-888-5p, hsa-miR-93-5p, hsa-miR-98-3p, hsa-miR-98-5p

microRNA set: sphingomyelin biosynthetic process (GO:0006686)
